Organism: Homo sapiens
Source: miEAA, miRTarBase mature

microRNAs (1):
hsa-miR-296-3p

microRNA set: SMARCAL1
